# detection of visible light

Organism: Bos taurus
Source: Gene Ontology annotations
Aspect: biological process
Evidence codes: IEA electronic annotation

The series of events in which a visible light stimulus is received by a cell and converted into a molecular signal. A visible light stimulus is electromagnetic radiation that can be perceived visually by an organism; for organisms lacking a visual system, this can be defined as light with a wavelength within the range 380 to 780 nm.

Genes annotated directly: involved in, IEA (6):
- OPN5 (opsin 5)
- GPR88 (G protein-coupled receptor 88)
- RRH (retinal pigment epithelium-derived rhodopsin homolog)
- RGR (retinal G protein coupled receptor)
- OPN1LW (opsin 1, long wave sensitive)
- OPN1SW (opsin 1, short wave sensitive)

Further genes annotated to more specific terms (7):
GNAT1 GNAT3 GNA11 RHO CHRM1 GNAT2 PDE6C

Identifier: GO:0009584
Parent terms: is a detection of light stimulus
Child terms with annotated genes: phototransduction, visible light (7)
